Relations of Homo sapiens ADAMTS18 in curated interaction databases, through Pathway Commons

ADAMTS18 interacts with ALB (IntAct/BioGRID) [PMID 28514442, 33961781]; B3GLCT (IntAct/BioGRID) [PMID 28514442, 33961781]; ELAVL4 (BioGRID) [PMID 33961781]; HSPA5 (IntAct/BioGRID) [PMID 28514442, 33961781]; IGKC (IntAct) [PMID 28514442]; PSMD10 (BioGRID) [PMID 28514442]; SRPK2 (BioGRID) [PMID 26167880].